PMC123677__F3
Homo sapiens, Harmonizome dataset PFOCR Pathway Figure Associations 2024

The action of S-phase checkpoints in the suppression of spontaneous genome instability (Pathway Figure Optical Character Recognition, )

Study: PMC123677
Link: https://pfocr.wikipathways.org/figures/PMC123677__F3.html
Set type: pathway
Association: protein-pathway associations extracted from figures in published literature
Measurement: association by literature curation

Genes (8):
- DDC (dopa decarboxylase)
- RFC5 (replication factor C subunit 5)
- RFC4 (replication factor C subunit 4)
- PCNA (proliferating cell nuclear antigen)
- MRE11 (MRE11 double strand break repair nuclease)
- RFC3 (replication factor C subunit 3)
- DRC1 (dynein regulatory complex subunit 1)
- RFC2 (replication factor C subunit 2)
